Organism: Xenopus tropicalis
Source: Gene Ontology annotations
Aspect: molecular function
Evidence codes: IBA biological aspect of ancestor

Genes annotated directly (1):
- mpst: enables, IBA

GO term: 3-mercaptopyruvate sulfurtransferase activity
Catalysis of the reaction: 2-oxo-3-sulfanylpropanoate + [thioredoxin]-dithiol = [thioredoxin]-disulfide + hydrogen sulfide + pyruvate + H+. Note that 2-oxo-3-sulfanylpropanoate is also known as 3-mercaptopyruvate.
Identifier: GO:0016784
Synonyms: 3-mercaptopyruvate sulphurtransferase activity; mercaptopyruvate sulfurtransferase activity
Parent terms: is a sulfurtransferase activity
